# protein farnesyltransferase complex

Organism: Mus musculus
Source: Gene Ontology annotations
Aspect: cellular component
Evidence codes: IBA biological aspect of ancestor; IEA electronic annotation; ISO sequence orthology; ISS sequence or structural similarity

A protein complex that possesses protein farnesyltransferase activity.

Genes annotated directly (2):
- Fnta (farnesyltransferase, CAAX box, alpha): part of, ISS; IBA; IEA; ISO; 1 more
- Fntb (farnesyltransferase, CAAX box, beta): part of, IEA; ISS; IBA; ISO; 1 more

Identifier: GO:0005965
Parent terms: is a transferase complex; part of cytoplasm
